single-stranded DNA-dependent ATPase activity
Homo sapiens, miEAA, miRPathDB GO Molecular function mature

microRNAs (2):
hsa-miR-192-5p, hsa-miR-25-3p
